Negative Regulation of Type II Interferon Production (GO:0032689)
Homo sapiens, Enrichr library GO Biological Process 2026

Set type: genes annotated to a Gene Ontology biological process
Resource: http://www.geneontology.org/

Genes (33):
- AXL (AXL receptor tyrosine kinase)
- C1QBP (complement C1q binding protein)
- CD274 (CD274 molecule)
- CR1 (complement C3b/C4b receptor 1 (Knops blood group))
- DDIT3 (DNA damage inducible transcript 3)
- FOXP3 (forkhead box P3)
- GAS6 (growth arrest specific 6)
- HAVCR2 (hepatitis A virus cellular receptor 2)
- HLA-DRB1 (major histocompatibility complex, class II, DR beta 1)
- HMGB1 (high mobility group box 1)
- IL19 (interleukin 19)
- IL20RA (interleukin 20 receptor subunit alpha)
- IL20RB (interleukin 20 receptor subunit beta)
- IL36RN (interleukin 36 receptor antagonist)
- INHA (inhibin subunit alpha)
- INHBA (inhibin subunit beta A)
- IRGM (immunity related GTPase M)
- LAPTM5 (lysosomal protein transmembrane 5)
- LGALS9 (galectin 9)
- LGALS9B (galectin 9B)
- LGALS9C (galectin 9C)
- LILRB1 (leukocyte immunoglobulin like receptor B1)
- LILRB4 (leukocyte immunoglobulin like receptor B4)
- NR1H4 (nuclear receptor subfamily 1 group H member 4)
- PDCD1LG2 (programmed cell death 1 ligand 2)
- PRNP (prion protein (Kanno blood group))
- RARA (retinoic acid receptor alpha)
- TLR4 (toll like receptor 4)
- TNFSF4 (TNF superfamily member 4)
- VSIR (V-set immunoregulatory receptor)
- XCL1 (X-C motif chemokine ligand 1)
- ZC3H12A (zinc finger CCCH-type containing 12A)
- ZNF683 (zinc finger protein 683)
